# Increased urinary porphobilinogen

Organism: Homo sapiens
Source: Human Phenotype Ontology gene annotations

The concentration of porphobilinogen in the urine, normalized for urine concentration, is above the upper limit of normal.

Genes with this phenotype in their diseases (6):
- ALAD (aminolevulinate dehydratase): Porphyria due to ALA dehydratase deficiency (ORPHA:100924, frequent)
- CPOX (coproporphyrinogen oxidase): Hereditary coproporphyria (ORPHA:79273, frequent); hereditary coproporphyria (OMIM:121300, 2/4); harderoporphyria (OMIM:618892)
- GATA1 (GATA binding protein 1): Congenital erythropoietic porphyria (ORPHA:79277, very frequent)
- HMBS (hydroxymethylbilane synthase): Acute intermittent porphyria (ORPHA:79276, very frequent)
- PPOX (protoporphyrinogen oxidase): variegate porphyria (OMIM:176200, 5/5); Variegate porphyria (ORPHA:79473, very frequent)
- UROS (uroporphyrinogen III synthase): Congenital erythropoietic porphyria (ORPHA:79277, very frequent)

Identifier: HP:0012217
Parent terms: is a Elevated urinary dicarboxylic acid level
